Organism: Homo sapiens
Source: Harmonizome dataset Pathway Commons Protein-Protein Interactions
Set type: interacting protein
Association: protein-protein associations from low-throughput or high-throughput protein-protein interaction data
Measurement: association by data aggregation

Genes (1):
UBC

Gene set: LIPH
lipase, member H. This gene encodes a membrane-bound member of the mammalian triglyceride lipase family. It catalyzes the production of 2-acyl lysophosphatidic acid (LPA), which is a lipid mediator with diverse biological properties that include platelet aggregation, smooth muscle contraction, and stimulation of cell proliferation and motility. [provided by RefSeq, Jul 2008] (NCBI Entrez Gene Database, 200879)
Link: http://www.ncbi.nlm.nih.gov/gene/200879
